Organism: Homo sapiens
Source: Harmonizome dataset DisGeNET Gene-Phenotype Associations
Set type: phenotype
Association: gene-phenotype associations curated from genetic association studies
Measurement: genetic association by data aggregation from genome-wide association and other genetic association studies

Genes (11):
JUP, KRT2, DSP, IKZF1, ATP2A2, CHRNA7, ATP2C1, HLA-B, MMP9, CHRM1, DSG1

Gene set: Acantholysis
The loss of intercellular connections, such as desmosomes, resulting in loss of cohesion between keratinocytes. (Human Phenotype Ontology, HP_0100792)
Link: https://www.disgenet.org/browser/0/1/0/C0000887
